# TG(20:2n6/18:4(6Z,9Z,12Z,15Z)/18:3(9Z,12Z,15Z))

Organism: Homo sapiens
Source: Harmonizome dataset HMDB Metabolites of Enzymes
Set type: metabolite
Association: protein-metabolite associations by manual literature curation
Measurement: association by literature curation

Genes (34):
CES1, APOA5, CPT1A, APOA1, PNPLA4, LIPG, MGLL, PNLIP, PLB1, DGAT1, MOGAT1, PNLIPRP1, MOGAT2, LIPF, MTTP, LIPE, LPL, CPT2, P4HB, APOC3, MOGAT3, SLC27A1, CPT1B, APOA4, LIPA,
CD36, PNPLA3, PNLIPRP2, LIPC, CEL, APOB, DGAT2, CETP, APOE

Link: http://www.hmdb.ca/metabolites/HMDB53582
